Relations of Homo sapiens RHCG in curated interaction databases, through Pathway Commons

RHCG interacts with C1QL4 (IntAct/BioGRID) [PMID 32296183]; C4orf3 (IntAct/BioGRID) [PMID 32296183]; CXCL9 (IntAct/BioGRID) [PMID 32296183]; EFNA5 (IntAct/BioGRID) [PMID 32296183]; ERMP1 (IntAct/BioGRID) [PMID 32296183]; FXYD6 (IntAct/BioGRID) [PMID 32296183]; GPR25 (IntAct/BioGRID) [PMID 32296183]; IGFBP5 (IntAct/BioGRID) [PMID 32296183]; LEPROT (IntAct) [PMID 32296183]; MS4A13 (IntAct/BioGRID) [PMID 32296183]; SCARB2 (IntAct/BioGRID) [PMID 28514442, 33961781]; SSUH2 (BioGRID) [PMID 33961781]; TMEM60 (IntAct/BioGRID) [PMID 32296183]; TMEM97 (IntAct/BioGRID) [PMID 32296183]; TRARG1 (BioGRID) [PMID 32296183]; UPK1B (IntAct/BioGRID) [PMID 32296183]; YIPF6 (IntAct/BioGRID) [PMID 32296183].